# gnathodiaphyseal dysplasia

Organism: Mus musculus
Source: Alliance of Genome Resources disease annotations
Evidence codes: IEA electronic annotation; TAS traceable author statement

An osteochondrodysplasia characterized by cementoosseous lesions of the jawbones, bone fragility, bowing/cortical thickening of tubular bones, and diaphyseal sclerosis of long bones that has material basis in heterozygous mutation in the ANO5 gene on chromosome 11p14.3.

Associated genes (1):
- Ano5 (anoctamin 5): implicated, TAS (Ano5<em2Huyi>) PMID:34841576; TAS (Ano5<em1Huyi>) PMID:30712070 | implicated via orthology, IEA based on ANO5 (Hsa)

Identifier: DOID:0111533
Synonyms: GDD; gnathodiaphyseal sclerosis; Levin syndrome 2; osteogenesis imperfecta, Levin type; osteogenesis imperfecta with unusual skeletal lesions
Parent terms: is a autosomal dominant disease; is a osteogenesis imperfecta; is a Jaw Abnormalities
